DCAF13 (Homo sapiens): relations recorded in curated interaction databases

DCAF13 interacts with AATF (BioGRID) [PMID 31363146]; ABCF2 (BioGRID) [PMID 29499938]; ABT1 (BioGRID) [PMID 29499938]; ACACB (BioGRID) [PMID 37689310]; ACE2 (BioGRID) [PMID 36057605]; AP1S2 (BioGRID) [PMID 29499938]; ATM (IntAct/BioGRID) [PMID 26496610]; ATR (BioGRID) [PMID 36359803]; ATXN2L (BioGRID) [PMID 24981860]; BEX1 (BioGRID) [PMID 33961781]; BIRC3 (BioGRID) [PMID 30948266]; BMI1 (BioGRID) [PMID 29499938]; BPTF (BioGRID) [PMID 29499938]; C1orf35 (BioGRID) [PMID 24981860]; CASP8 (IntAct) [PMID 34591642]; CBX4 (BioGRID) [PMID 24981860]; CCNT1 (IntAct/BioGRID) [PMID 24981860]; CCT2 (BioGRID) [PMID 33961781]; CCT3 (IntAct/BioGRID) [PMID 28514442, 33961781]; CCT5 (BioGRID) [PMID 33961781]; CCT7 (IntAct/BioGRID) [PMID 28514442, 33961781]; CDCA8 (BioGRID) [PMID 29499938]; CDK9 (BioGRID) [PMID 24981860]; CFAP141 (BioGRID) [PMID 33961781]; CHEK2 (IntAct/BioGRID) [PMID 34591612].
DCAF13 interacts with CIAO1 (IntAct/BioGRID) [PMID 24981860]; CIT (BioGRID) [PMID 31586073]; COL8A1 (BioGRID) [PMID 33961781]; CPSF6 (BioGRID) [PMID 24981860]; CPSF7 (BioGRID) [PMID 24981860]; CSNK1D (BioGRID) [PMID 24981860]; CTTN (BioGRID) [PMID 24981860]; CUL4B (BioGRID) [PMID 29499938]; DCAF4 (BioGRID) [PMID 37689310]; DCAF5 (BioGRID) [PMID 33961781]; DCD (BioGRID) [PMID 37689310]; DDB1 (BioGRID) [PMID 16949367, 29499938]; DDB2 (BioGRID) [PMID 29499938]; DDX18 (BioGRID) [PMID 26344197, 29499938]; DDX21 (BioGRID) [PMID 29499938]; DDX27 (BioGRID) [PMID 26344197]; DDX42 (BioGRID) [PMID 24981860]; DDX47 (BioGRID) [PMID 26344197]; DDX56 (BioGRID) [PMID 24981860]; DDX6 (BioGRID) [PMID 24981860]; DNAJA2 (BioGRID) [PMID 33961781]; DNAJB6 (BioGRID) [PMID 33957083]; DPF2 (BioGRID) [PMID 28533407]; DPH1 (BioGRID) [PMID 29499938]; DSC1 (BioGRID) [PMID 37689310].
DCAF13 interacts with DSG1 (BioGRID) [PMID 37689310]; DSP (BioGRID) [PMID 37689310]; E2F2 (BioGRID) [PMID 29499938]; EED (BioGRID) [PMID 24457600]; EHHADH (BioGRID) [PMID 33961781]; EPB41L2 (BioGRID) [PMID 24981860]; ESR1 (IntAct/BioGRID) [PMID 28068668]; EXOSC2 (BioGRID) [PMID 29499938]; EXOSC3 (BioGRID) [PMID 29499938]; EXOSC4 (BioGRID) [PMID 29499938]; EXOSC8 (BioGRID) [PMID 29499938]; EZH1 (BioGRID) [PMID 33961781]; FAM76B (BioGRID) [PMID 24981860]; FAM98A (BioGRID) [PMID 24981860]; FBL (BioGRID) [PMID 26344197, 29499938, 30283081, 34079125]; FBXW5 (BioGRID) [PMID 29499938]; FIP1L1 (BioGRID) [PMID 24981860]; FLNA (BioGRID) [PMID 37689310]; FN3KRP (BioGRID) [PMID 37689310]; FTL (BioGRID) [PMID 33961781]; FTSJ1 (BioGRID) [PMID 29499938]; FTSJ3 (BioGRID) [PMID 29499938]; GNL2 (BioGRID) [PMID 29499938]; GNL3 (BioGRID) [PMID 29499938]; GNPDA2 (BioGRID) [PMID 33961781].
DCAF13 interacts with GRWD1 (BioGRID) [PMID 29499938]; GTPBP4 (BioGRID) [PMID 24981860]; H2AJ (BioGRID) [PMID 33961781]; HIF1A (BioGRID) [PMID 34611473]; HNF1A (BIND) [PMID 14988562]; HNF4A (BIND) [PMID 14988562]; HOXA5 (BioGRID) [PMID 24981860]; HSP90AA1 (BioGRID) [PMID 33961781]; HSPA1A (BioGRID) [PMID 32687490]; HSPA1B (BioGRID) [PMID 32687490]; HSPA7 (BioGRID) [PMID 32687490]; IFI16 (IntAct/BioGRID) [PMID 25665578, 25693804, 33961781]; IFI27L1 (BioGRID) [PMID 33961781]; IPO5 (BioGRID) [PMID 26344197, 35271311, 37689310]; JPH3 (BioGRID) [PMID 33961781]; JUN (IntAct/BioGRID) [PMID 24981860, 25609649]; KBTBD7 (IntAct/BioGRID) [PMID 28514442, 33961781]; KPRP (BioGRID) [PMID 37689310]; KRR1 (BioGRID) [PMID 29499938]; LBH (BioGRID) [PMID 33961781]; LGALS1 (BioGRID) [PMID 37689310]; LINC02910 (BioGRID) [PMID 33961781]; MCM5 (BioGRID) [PMID 33961781]; MECP2 (BioGRID) [PMID 24981860]; MEPCE (BioGRID) [PMID 24981860].
DCAF13 interacts with METTL17 (BioGRID) [PMID 24981860]; MKI67 (IntAct/BioGRID) [PMID 26949251]; MRPL9 (BioGRID) [PMID 24981860]; MTF1 (BioGRID) [PMID 29499938]; MTMR14 (BioGRID) [PMID 37689310]; MYC (BioGRID) [PMID 29467282, 36424410]; NAT10 (BioGRID) [PMID 29499938]; NDC80 (BioGRID) [PMID 33961781]; NDE1 (IntAct/BioGRID) [PMID 26496610]; NEDD8 (BioGRID) [PMID 29499938]; NOB1 (BioGRID) [PMID 29499938]; NOC4L (BioGRID) [PMID 29499938]; NONO (BioGRID) [PMID 24981860]; NOP56 (BioGRID) [PMID 26344197, 30283081]; NOP58 (BioGRID) [PMID 26344197, 29499938]; NPM1 (BioGRID) [PMID 35271311]; NR2C2 (BioGRID) [PMID 30463901]; NSRP1 (BioGRID) [PMID 24981860]; NUFIP2 (BioGRID) [PMID 24981860]; NVL (BioGRID) [PMID 29499938]; OPTN (BioGRID) [PMID 33545068]; PAXIP1 (BioGRID) [PMID 22990118]; PCCB (BioGRID) [PMID 37689310]; PDCL3 (BioGRID) [PMID 33961781]; PDIA6 (BioGRID) [PMID 37689310].
DCAF13 interacts with PEA15 (BioGRID) [PMID 33961781]; PERP (BioGRID) [PMID 35178836]; PES1 (BioGRID) [PMID 29499938]; PFDN6 (BioGRID) [PMID 37689310]; PIP4K2A (BioGRID) [PMID 24981860]; PIPSL (BioGRID) [PMID 33961781]; PLEKHA4 (BioGRID) [PMID 31091453]; POLR1C (BioGRID) [PMID 26344197]; POLR1D (BioGRID) [PMID 26344197]; POP1 (BioGRID) [PMID 24981860]; PPIL4 (BioGRID) [PMID 24981860]; PPL (BioGRID) [PMID 37689310]; PPP1R10 (BioGRID) [PMID 24981860]; PPP2R2A (BioGRID) [PMID 37689310]; PRDX2 (BioGRID) [PMID 37689310]; PRKN (BioGRID) [PMID 35256949]; PRNP (BioGRID) [PMID 36543142]; PRPF40A (BioGRID) [PMID 24981860]; PSENEN (BioGRID) [PMID 33961781]; PSPC1 (BioGRID) [PMID 24981860]; PTEN (BioGRID) [PMID 29499938]; PUM3 (BioGRID) [PMID 26344197]; PWP2 (BioGRID) [PMID 29499938]; RACK1 (BioGRID) [PMID 37689310]; RARA (BioGRID) [PMID 35271311].
DCAF13 interacts with RB1 (IntAct) [PMID 34591642]; RBBP5 (BioGRID) [PMID 37689310]; RBM25 (BioGRID) [PMID 24981860]; RBM4B (BioGRID) [PMID 33961781]; RBX1 (BioGRID) [PMID 29499938]; RIOK1 (BioGRID) [PMID 29499938]; RNF4 (BioGRID) [PMID 29180619]; RPA1 (BioGRID) [PMID 29499938]; RPL23A (BioGRID) [PMID 24981860]; RPL8 (BioGRID) [PMID 24981860]; RPS11 (BioGRID) [PMID 29499938]; RPS12 (BioGRID) [PMID 37689310]; RPS15 (BioGRID) [PMID 24981860]; RPS16 (BioGRID) [PMID 29499938, 37689310]; RPS19 (BioGRID) [PMID 24981860]; RPS29 (BioGRID) [PMID 29499938]; RPS3 (BioGRID) [PMID 29499938]; RPS6 (BioGRID) [PMID 34079125]; RPS7 (BioGRID) [PMID 29499938]; RPS8 (BioGRID) [PMID 29499938]; RRP1B (BioGRID) [PMID 24981860]; RRP9 (BioGRID) [PMID 26344197, 29499938]; RSL1D1 (BioGRID) [PMID 29499938]; S100B (BioGRID) [PMID 33961781]; SART1 (BioGRID) [PMID 24981860].
DCAF13 interacts with SDHAP2 (BioGRID) [PMID 33961781]; SENP3 (BioGRID) [PMID 29499938]; SGSM2 (BioGRID) [PMID 29499938]; SIRT7 (BioGRID) [PMID 22586326]; SLITRK2 (BioGRID) [PMID 33961781]; SNIP1 (BioGRID) [PMID 24981860, 30404004]; SNU13 (BioGRID) [PMID 29499938]; SPCS1 (BioGRID) [PMID 33961781]; STAT1 (BioGRID) [PMID 29499938]; STAU1 (BioGRID) [PMID 29395067, 30948266, 36232890]; TAF2 (BioGRID) [PMID 24981860]; TAS2R42 (BioGRID) [PMID 33961781]; TBL3 (BioGRID) [PMID 26344197, 29499938]; TCF4 (BioGRID) [PMID 29499938]; TCP1 (BioGRID) [PMID 37689310]; TGS1 (BioGRID) [PMID 29499938]; TK1 (IntAct/BioGRID) [PMID 21900206]; TMEM14B (BioGRID) [PMID 33961781]; TMSB4Y (BioGRID) [PMID 33961781]; TOP1 (BioGRID) [PMID 24981860]; TP53 (BioGRID) [PMID 36359803]; TPX2 (BioGRID) [PMID 33961781]; TRIM25 (BioGRID) [PMID 29117863]; TRIM28 (BioGRID) [PMID 29955894]; TRIM67 (BioGRID) [PMID 36215168].
DCAF13 interacts with TSPYL5 (IntAct/BioGRID) [PMID 24981860]; TUBA8 (BioGRID) [PMID 33961781]; TXN (BioGRID) [PMID 37689310]; TXNDC12 (BioGRID) [PMID 37689310]; UQCR11 (BioGRID) [PMID 33961781]; USP2-AS1 (BioGRID) [PMID 36359803]; UTP14A (BioGRID) [PMID 26344197, 29499938]; UTP15 (BioGRID) [PMID 29499938]; UTP20 (BioGRID) [PMID 26344197]; WARS1 (IntAct/BioGRID) [PMID 21900206]; WDR36 (BioGRID) [PMID 26344197]; WDR81 (BioGRID) [PMID 29499938]; WDR83 (IntAct/BioGRID) [PMID 26186194, 28514442, 33961781]; YY1 (BioGRID) [PMID 24981860]; ZMYND11 (IntAct/BioGRID) [PMID 24981860]; ZNF677 (BioGRID) [PMID 33961781]; ZRANB1 (BioGRID) [PMID 35944360].
DCAF13 is in a complex with CUL4A (IntAct) [PMID 14681455, 16949367, 30111536]; CUL4B (IntAct) [PMID 14681455, 16949367, 30111536]; DDB1 (IntAct) [PMID 14681455, 16949367, 30111536]; RBX1 (IntAct) [PMID 14681455, 16949367, 30111536].